Disease: BRANCHIAL ARCH ABNORMALITIES, CHOANAL ATRESIA, ATHELIA, HEARING LOSS, AND HYPOTHYROIDISM SYNDROME
Species: Homo sapiens
Database: Rat Genome Database disease ontology annotations
Description: This disease is an autosomal dominant disorder characterized by choanal atresia, athelia or hypoplastic nipples, branchial sinus abnormalities, neck pits, lacrimal duct anomalies, hearing loss, external ear malformations, and thyroid abnormalities.
Identifier: DOID:9006871
Synonyms: BCAHH; CHOANAL ATRESIA-ATHELIA-HYPOTHYROIDISM-DELAYED PUBERTY-SHORT STATURE SYNDROME
Parent terms: is a hypothyroidism; is a branchiootorenal syndrome; is a Amastia; is a Hearing Loss; is a choanal atresia
Evidence codes: IAGP association of genotype and phenotype

Genes annotated directly (1):
- KMT2D (lysine methyltransferase 2D): IAGP from ClinVar; IAGP from OMIM; IAGP from ClinVar PMID:12002153; 10 more
